# adult fruitless pSP-d neuron

Organism: Drosophila melanogaster
Source: Alliance of Genome Resources curated wild-type expression

Adult fruitless neuron with its soma in the posterior superior protocerebrum (Cachero et al., 2010).

Genes expressed here (1):
- fru (fruitless): (adult stage, in situ reporter) PMID:18786359; (adult stage, in situ reporter) PMID:20832311

Identifier: FBbt:00110531
Synonyms: aSP3b1 neuron; fru-pSP-d; pSP-d neuron
Parent terms: is a fruitless expressing neuron; is a adult CNS neuron
